Structure: outflow tract endothelium
Species: Mus musculus
Database: Alliance of Genome Resources curated wild-type expression
Identifier: EMAPA:36728
Parent terms: is a cardiovascular system endothelium; part of outflow tract
Aspect: anatomical structure

Genes expressed here (21):
- Arid3b (AT-rich interaction domain 3B): (TS22, RNA in situ) PMID:25336743
- Crabp2 (cellular retinoic acid binding protein II): (TS22, immunohistochemistry) PMID:21409183
- Ctcf (CCCTC-binding factor): (TS19, immunohistochemistry) PMID:29610276
- Ctnnb1 (catenin beta 1): (TS17, immunohistochemistry) PMID:32511952
- Ets1 (Ets proto-oncogene 1, transcription factor): (TS15, RNA in situ) PMID:19942620
- Fzd2 (frizzled class receptor 2): (TS20, RNA in situ) PMID:19961844
- Has2 (hyaluronan synthase 2): (TS15, RNA in situ) PMID:10930438
- Jag1 (jagged 1): (TS20, RNA in situ) PMID:10556292
- Lef1 (lymphoid enhancer binding factor 1): (TS20, RNA in situ) PMID:19961844
- Ltbp1 (latent transforming growth factor beta binding protein 1): (TS17, knock-in reporter) PMID:21181942
- Nfatc1 (nuclear factor of activated T cells, cytoplasmic, calcineurin dependent 1): (TS17, immunohistochemistry) PMID:9515964
- Notch1 (notch 1): (TS22, immunohistochemistry) PMID:17685488; (TS19, immunohistochemistry) PMID:17685488
- Pecam1 (platelet/endothelial cell adhesion molecule 1): (TS19, immunohistochemistry) PMID:35237793; (TS19, immunohistochemistry) PMID:29610276; 5 more
- Piezo1 (piezo-type mechanosensitive ion channel component 1): (TS19, knock-in reporter) PMID:24958852
- Ptprb (protein tyrosine phosphatase receptor type B): (TS17, knock-in reporter) PMID:17360632
- Robo4 (roundabout guidance receptor 4): (TS25, immunohistochemistry) PMID:30455415
- Tbx1 (T-box 1): (TS19, knock-in reporter) PMID:11971873
- Vcan (versican): (TS15, RNA in situ) PMID:10930438
- Wnt2 (WNT family member 2): (TS20, RNA in situ) PMID:19961844
- Wnt4 (WNT family member 4): (TS20, RNA in situ) PMID:19961844
- Wnt9b (WNT family member 9B): (TS20, RNA in situ) PMID:19961844
